PRDM16 (PR/SET domain 16)
Homo sapiens, ChEA3 tissue library, hematopoietic

Content: genes co-expressed with the factor in samples of this tissue

Co-expressed genes (300):
MRPS10P2, ZMYND12, RPL21P65, OVOL2, HMGN2P10, CIMIP4, RP3-393E18.3, CROT, SUMO2P13, GPR142, AC093162.3, PRKAG2, LRRC37A12P, HOXB3, RP11-1O2.2, TXNRD3, KRABD2, RP11-272G22.3, SUSD1, OR2L9P, ERAS, U47924.6, H2AC9P, RP5-935K16.2, RP11-849F2.7,
ZBTB8A, DTWD2, KCNK3, RP1-296G17.3, PLA2G4A, KLHL9, ZFP92, DCP2, CTC-471F3.5, HSD17B1P1, SOCS2, DLK1, MRPS31P4, CEP126, GNG10P1, C12orf43, GIPC2, DSTNP2, RP11-586K12.13, COL4A5, RP11-454P7.3, GTF2IP22, TAS2R4, TCF23, UPRT,
CTD-2299I21.1, CFAP44, BAG4, SPDYE19P, RP11-903H12.5, CTB-85P21.1, ANOS1, RIMKLA, IFNW1, DDX1, NECTIN4, PRPS1L1, NEK10, RP11-565P22.6, CSTL1, RNASE4, SOCS2P1, PIGL, RNLS, HAMP, C2orf92, FAM9B, RP11-444E17.6, CLIC6, NBDY,
MOGAT3, SYPL1, RPS10P20, MFSD6, NOS2P3, EVI2A, KRTAP9-6, GAPDHP20, GNAT1, TIAM2, ABCC6, PRR3, FER1L4, TEC, ANKRD34A, RP11-77H9.1, SLC5A1, RP11-617J18.1, USP54, RP11-458I7.1, HAP1, GPC2, RP11-169D4.3, TRAV30, ZNF8,
MOBP, AC025335.1, DRAXIN, RP11-511H9.3, STMND1, PIGR, ZNF333, LRRN4CL, SULT2A1, ARSD, RNF207, CMB9-22P13.1, PLXNA3, RP11-597G23.1, OTUD6A, SYP, SRGAP3, HYLS1, SSTR2, CA6, HIF1AN, RP11-345J4.3, PCDHGB8P, SCN3B, NPFFR1,
RBM22P2, CLIP2, OLA1P3, ZDHHC8BP, ZNF326, HCAR1, KIRREL3, CDH8, ADGRG1, MARCKSL1P2, SLC17A7, GLB1L3, WDR97, TSPAN10, MPLKIP, PRELID2, KCNK12, ZBTB6, TMEM41B, LYRM7, ONECUT3, KRT17P6, DSG3, CTD-2245F17.3, RASA4B,
FUT2, FBXL8, KLHL26, NKX2-3, MSI2, MAPT, RP11-382D8.5, PRKD3, CPT1C, DNAL1, H2BC8, CTC-543D15.1, LYPD5, OR51E2, USHBP1, AC110926.4, CYP3A43, TMUB2, RNF125, ECHDC2, PIF1, FAM227A, SLC36A3, PTK6, SAP18P2,
ANKS4B, POPDC1, TRMT10B, GALR1, AL049794.1, NDUFA3P2, MYH7B, AP003068.18, RP11-290L7.5, ZNF578, HOXB4, DPYS, GOLGA8B, AP4S1, ZNF969P, P2RX5-TAX1BP3, MAMSTR, HERC2P8, VENTX, SLC28A2, KRT17P2, DENND2A, CHST6, AKR1D1, ADAM29,
VSTM4, CATSPERG, NSG1, KLHL29, MAS1, CTD-2311M21.2, C20orf144, HERC2P5, TNNT2, AQP6, ALDH8A1, ZNF528, MATN4, IL2RA, PDP2, PROSER3, ZNF774, PLEKHA5, COX18, HMGA2, AACS, C1RL, MGAT5, SIM2, PLPP2,
ZFP14, RNF222, CRIPTO3, CTA-292E10.7, GNGT1, MGC2752, HOXB2, C3orf70, TINCR, UGT1A1, AC007325.1, GNPTG, SCRG1, CFAP74, RPL7P6, ZBTB20, PTPN5, PHACTR3, RP11-307A17.2, LHFPL5, A1BG, CA5A, PARP4, ZNF793, ZNF221,
MARVELD3, LRRC36, CHST5, LY6G5C, HOXB6, BCOR, CES5AP1, ZNF382, MCOLN3, KRT18P59, PDE4C, DYNLT5, SCIN, ESR2, PRKN, RPL23AP43, TERB1, GGT6, AC010287.1, TM4SF19, KCNK18, ZNF462, ZNF713, FAM169BP, TMEM191C,
CHRNB4, FRMPD3, MALL, ZIM3, MKRN3, ZNF385C, VSTM2A, RIPPLY3, CPLANE1, FGD5P1, WBP2NL, PLA2G4C, GNL2, DACT3, RP5-961K14.2, KCTD19, SH2D3A, TNFSF14, ZNF621, PRSS27, CYP2B7P, RP11-15G8.1, WTIP, CFAP221, C1orf167
